positive regulation of cytokine secretion
Homo sapiens, Harmonizome dataset GO Biological Process Annotations 2015

Any process that activates or increases the frequency, rate or extent of the regulated release of cytokines from a cell. (Gene Ontology, GO_0050715)

Link: http://amigo.geneontology.org/amigo/term/GO:0050715
Set type: biological process

Genes (76):
- CLEC5A (C-type lectin domain containing 5A)
- AGTR2 (angiotensin II receptor type 2)
- NLRP2 (NLR family pyrin domain containing 2)
- SAA1 (serum amyloid A1)
- CD2 (CD2 molecule)
- IRF3 (interferon regulatory factor 3)
- PRKCZ (protein kinase C zeta)
- F2RL1 (F2R like trypsin receptor 1)
- TLR2 (toll like receptor 2)
- CARD8 (caspase recruitment domain family member 8)
- C1QTNF3 (C1q and TNF related 3)
- TEK (TEK receptor tyrosine kinase)
- F2R (coagulation factor II thrombin receptor)
- CCL19 (C-C motif chemokine ligand 19)
- CARMIL2 (capping protein regulator and myosin 1 linker 2)
- GATA3 (GATA binding protein 3)
- TRIM16 (tripartite motif containing 16)
- PYDC1 (pyrin domain containing 1)
- PTGER4 (prostaglandin E receptor 4)
- CASP1 (caspase 1)
- SCAMP5 (secretory carrier membrane protein 5)
- IL1A (interleukin 1 alpha)
- CD58 (CD58 molecule)
- CASP5 (caspase 5)
- WNT5A (Wnt family member 5A)
- NLRP1 (NLR family pyrin domain containing 1)
- TNFRSF14 (TNF receptor superfamily member 14)
- CD34 (CD34 molecule)
- CD274 (CD274 molecule)
- VTCN1 (V-set domain containing T cell activation inhibitor 1)
- ABL1 (ABL proto-oncogene 1, non-receptor tyrosine kinase)
- CCL3 (C-C motif chemokine ligand 3)
- RGCC (regulator of cell cycle)
- SYK (spleen associated tyrosine kinase)
- CADM1 (cell adhesion molecule 1)
- C5 (complement C5)
- HTR2B (5-hydroxytryptamine receptor 2B)
- FCN1 (ficolin 1)
- CRTAM (cytotoxic and regulatory T cell molecule)
- FFAR2 (free fatty acid receptor 2)
- IL4R (interleukin 4 receptor)
- NLRP3 (NLR family pyrin domain containing 3)
- IL10 (interleukin 10)
- IL33 (interleukin 33)
- ALOX15B (arachidonate 15-lipoxygenase type B)
- CD276 (CD276 molecule)
- TWIST1 (twist family bHLH transcription factor 1)
- ABL2 (ABL proto-oncogene 2, non-receptor tyrosine kinase)
- AIM2 (absent in melanoma 2)
- TNFSF15 (TNF superfamily member 15)
- FGR (FGR proto-oncogene, Src family tyrosine kinase)
- HYAL2 (hyaluronidase 2)
- GLMN (glomulin)
- CSF1R (colony stimulating factor 1 receptor)
- CLEC4E (C-type lectin domain family 4 member E)
- TNF (tumor necrosis factor)
- XBP1 (X-box binding protein 1)
- SRC (SRC proto-oncogene, non-receptor tyrosine kinase)
- CLEC9A (C-type lectin domain containing 9A)
- IFNG (interferon gamma)
- INS (insulin)
- NLRP12 (NLR family pyrin domain containing 12)
- IL33R (interleukin 33 receptor)
- PYCARD (PYD and CARD domain containing)
- IL26 (interleukin 26)
- CHIA (chitinase acidic)
- P2RX7 (purinergic receptor P2X 7)
- DRD2 (dopamine receptor D2)
- NLRP10 (NLR family pyrin domain containing 10)
- CD14 (CD14 molecule)
- PANX1 (pannexin 1)
- NOD2 (nucleotide binding oligomerization domain containing 2)
- PAEP (progestagen associated endometrial protein)
- IFNAR1 (interferon alpha and beta receptor subunit 1)
- MIF (macrophage migration inhibitory factor)
- CLEC6A (C-type lectin domain containing 6A)
